# CPSF3 (cleavage and polyadenylation specific factor 3)

Organism: Homo sapiens
Source: TransmiR v3, ChIP-seq

Level 1: binding at a predicted promoter (86):
- hsa-mir-19b-1
- hsa-mir-6511a-1
- hsa-mir-1292
- hsa-mir-3648-2
- hsa-mir-4638
- hsa-mir-648
- hsa-mir-3193
- hsa-mir-4515
- hsa-mir-6757
- hsa-mir-190a
- hsa-mir-425
- hsa-mir-20a
- hsa-mir-4530
- hsa-mir-612
- hsa-mir-4714
- hsa-mir-613
- hsa-mir-6131
- hsa-mir-17
- hsa-mir-1538
- hsa-mir-10397
- hsa-mir-3187
- hsa-mir-4734
- hsa-mir-1303
- hsa-mir-4665
- hsa-mir-629
- hsa-mir-6516
- hsa-mir-548ak
- hsa-mir-8082
- hsa-mir-3671
- hsa-mir-3133
- hsa-mir-7706
- hsa-mir-5194
- hsa-mir-378i
- hsa-mir-4466
- hsa-let-7d
- hsa-mir-10396b
- hsa-mir-6724-3
- hsa-mir-5692a-2
- hsa-mir-6859-2
- hsa-mir-10401
- hsa-mir-320a
- hsa-mir-6753
- hsa-mir-6762
- hsa-mir-5188
- hsa-mir-4637
- hsa-mir-3665
- hsa-let-7a-1
- hsa-let-7i
- hsa-mir-3180-5
- hsa-mir-6724-2
- hsa-mir-12132
- hsa-mir-3648-1
- hsa-mir-659
- hsa-mir-1302-3
- hsa-mir-3614
- hsa-mir-4677
- hsa-mir-10522
- hsa-mir-760
- hsa-mir-6835
- hsa-mir-191
- hsa-mir-5087
- hsa-mir-6770-1
- hsa-mir-6724-4
- hsa-mir-101-1
- hsa-let-7f-1
- hsa-mir-18a
- hsa-mir-3188
- hsa-mir-12136
- hsa-mir-1302-10
- hsa-mir-4793
- hsa-mir-4292
- hsa-mir-92a-1
- hsa-mir-219a-1
- hsa-mir-3143
- hsa-mir-6764
- hsa-mir-1225
- hsa-mir-8089
- hsa-mir-6129
- hsa-mir-19a
- hsa-mir-4521
- hsa-mir-10396a
- hsa-mir-4726
- hsa-mir-1243
- hsa-mir-1302-2
- hsa-mir-3180-1
- hsa-mir-12119

Level 2: binding at a promoter supported by high-throughput data (60):
- hsa-mir-6748
- hsa-mir-3942
- hsa-mir-4688
- hsa-mir-1539
- hsa-mir-5089
- hsa-mir-7974
- hsa-mir-150
- hsa-mir-186
- hsa-mir-1226
- hsa-mir-1914
- hsa-mir-1278
- hsa-mir-3121
- hsa-mir-4761
- hsa-mir-4489
- hsa-mir-6754
- hsa-mir-103a-1
- hsa-mir-658
- hsa-mir-1284
- hsa-let-7f-2
- hsa-mir-107
- hsa-mir-324
- hsa-mir-6768
- hsa-mir-6859-3
- hsa-mir-6782
- hsa-mir-1343
- hsa-mir-3116-1
- hsa-mir-1909
- hsa-mir-4512
- hsa-mir-4457
- hsa-mir-6514
- hsa-mir-3909
- hsa-mir-4482
- hsa-mir-4498
- hsa-mir-4766
- hsa-mir-98
- hsa-mir-6511b-1
- hsa-mir-4786
- hsa-mir-3691
- hsa-mir-6824
- hsa-mir-4655
- hsa-mir-6859-1
- hsa-mir-3192
- hsa-mir-6741
- hsa-mir-33a
- hsa-mir-6769a
- hsa-mir-4485
- hsa-mir-320b-2
- hsa-mir-6719
- hsa-mir-765
- hsa-mir-641
- hsa-mir-7107
- hsa-mir-8064
- hsa-mir-5695
- hsa-mir-3177
- hsa-mir-637
- hsa-mir-6882
- hsa-mir-4263
- hsa-mir-6079
- hsa-mir-937
- hsa-mir-647
